Organism: Mus musculus
Source: Enrichr library KOMP2 Mouse Phenotypes 2022
Set type: genes associated with a phenotype
Resource: https://www.mousephenotype.org/

Genes (614):
Kctd1, Pitpnc1, Satb1, Fbxo30, Sbspon, Ing2, Rnf148, Mmp16, Pcgf3, Exoc6, Wbp2, Epha3, Dapk3, Kyat1, Map7d1, Cnot10, Cdk2ap2, Adck2, Spry4, Bola1, Sbf1, Ap4e1, Spin1, Snx25, Slc38a8,
Gmppa, Slc5a5, Shisa7, Srsf5, Hip1, Vldlr, Ackr5, Ogfod3, Chrm4, Lemd3, Otogl, Rnf112, Trim46, Zbtb5, Aacs, Ano2, Pcdh10, Ube2j2, Eef1b2, Chtf18, Dsc3, Stx6, Gpr153, Jpt1, Shank2,
Nptn, Pabpc5, Gpr22, Foxo1, Sf3b3, Prrc2c, Ppp1r9b, Adra2a, Mme, Ncoa1, Lcorl, Ftsj1, Ecpas, Actrt3, Tppp, Kcne1, Mllt3, Sp5, Egfl8, Kif13a, Eif2s2, Hddc2, Camk2b, Dync1li2, Mical3,
Eid2, Atp6v1g2, Fscn1, Tmod2, Stx16, Rnf214, Gnao1, Samd11, Gsg1l, Wsb2, Zfhx2, Vti1a, Rxylt1, Wdr45, Iqch, Pwwp3a, Btg2, Pde4c, Kcnmb4, Adprm, Sorl1, Thsd7a, Fbxo10, Smg9, Foxp1,
C7, Foxe3, Rnf24, Thra, Kcnq3, Lamtor4, Cd276, Antkmt, Esrra, Bex4, Ubap2, Pdzd8, Ccdc124, Spag4, Pip4k2c, Cacna1f, Il9r, Aph1a, Rbck1, Aspa, Gnb2, Cstb, Nlgn3, Shisa4, Kctd16,
Tspan7, Alg3, Rab3gap2, Adam20, Stim2, Pcif1, Paox, Slc4a10, Ehmt2, Cenpo, Msl3, Aldh1a3, Romo1, Kcnd3, Coro1a, Ssbp2, Smurf1, Ptprk, Cdh11, Nav2, Chrdl1, Snx22, Trpm3, Fmo3, Hps5,
Ajap1, Pard3b, Scg3, Dgkb, Lrrtm1, Slc6a3, Snx18, Prim1, Nup153, Sbk1, Serpinb2, Gnb4, Fbxo11, Inhbb, Lpcat1, Itsn2, Mrps22, Sec14l1, Pcdh20, Myct1, Amigo1, Epb41l1, Pcyox1l, Ccl26, Ube2c,
Unc5cl, Cdip1, Angptl1, Tm2d2, Naa16, Hirip3, Grik1, Rnf20, Ccsap, Atp6v0b, Adck5, Cbx4, Pitx3, Nav1, Myo6, Steap3, Zhx3, Prdm8, Art1, Txndc5, Cpe, Tspyl4, Fndc4, Plekha3, Yeats2,
Arap3, Tmem63b, Wdr36, Hspb8, Pdxp, Zzef1, Sec61b, Phip, Ccdc28a, Arih1, Syn3, Slc5a9, Vsig4, Plbd2, Lmo1, Bzw1, Sptbn2, Slain2, Abhd11, Mrpl22, Plb1, Tomm40, Safb2, Prom2, Rab5b,
Pip4p1, Snrnp27, Garre1, Uchl1, Slc35b4, Arhgef33, Akr1d1, Ptprs, Ube2a, Pax6, Arel1, Lrrc41, Wbp1l, Rev3l, Kif26b, Taf2, Zpld1, Pla2g2d, Aak1, Cdh13, Cdk17, Jakmip2, Tmem151b, Ralgapa1, Hmbs,
Naa25, Kif3c, Asxl1, Nexmif, Bclaf1, Tgfbr3, Elavl4, Dpf1, Nos1ap, Npepps, Orc6, Chd3, Cyb5d1, Tmem240, Rasgrf1, Tuba8, Jun, Slc25a18, Ddb1, Cchcr1, Tmem132b, Aanat, Tmem33, Klf7, Arv1,
Cep85l, Atp1b3, Disc1, Mapk15, Dbn1, Rnf10, Hook3, Ccdc120, Hoga1, Dnajb5, Mex3b, Eps15l1, Elmod1, Smarca2, Nobox, Nrros, Klhl32, Slc6a6, Slc25a44, Sigmar1, Kcng2, Rap1gap2, Cnot12, Hmcn1, Fzd2,
Frrs1l, Gtpbp2, Tubb2a, Tecpr2, Kcnb1, Tubal3, Dtx3l, Wdr6, Galntl6, Fbxo41, Tanc2, Iws1, Grxcr1, Rab11fip4, Prdm14, Efna2, Pign, Abca2, Grm6, Rer1, Pcnx2, Cops7a, Aatf, Adgrv1, Neil2,
Plcg2, Alg8, Galnt12, Polr2l, Spns2, Npff, Insyn2b, Ankrd45, Bbs4, Ppp2r2b, Rfxap, Pde1b, Flnc, Elfn2, Saxo1, Kcnj3, Nin, Klhdc10, Tpte, Syt4, Idh3b, Atp1a3, Ccnd2, Slbp, Hs3st5,
Rab6b, Atad2b, Pygo2, Aldoc, Brip1, Htr1b, Rac1, Fam120a, Gpr137, Pld4, Itgb1, Cystm1, Timm22, Capn10, Trim3, Dll1, Gpd1l, Ptp4a3, Gpa33, Rbm4b, Kifc1, Tmem203, Rimklb, Fdxacb1, Cnr1,
Emilin3, Strn3, Zbtb43, Meis1, Abhd8, Pgbd5, Hmx3, Apobec1, Rell1, Jak3, Mynn, Cnih2, Txndc11, Pnck, Kri1, Bzw2, Psmc6, Otud6a, Vgf, Ska2, Atp2b3, Nr1d1, Arhgef16, Tent4a, Adcy1,
Vav2, Neurod2, Zwint, Dusp18, Efna5, Erich3, Zfand3, Dlgap1, Clec3a, Steap2, Ier5l, Ano8, Lrrtm2, Smarcad1, Ensa, Rsph9, Stmn2, Rab31, Chn1, St7, Relch, Bbc3, Gnb1, Marco, Ube3a,
Clptm1l, Sprr1a, Slc22a3, Hps6, Ogn, Napb, Khdrbs3, Actl6b, Arid4b, Cacna2d4, Tubgcp4, Negr1, Taok3, Scg5, Strbp, Scamp5, Vkorc1l1, Ace, Adad2, Mxra8, Trib2, Dgke, Mtpap, Acsf2, Ndrg4,
Loxl4, Creb3, Tmem129, Kcnj6, Bach2, Cxcl5, Ppp4r2, Specc1l, Elfn1, Hsd17b11, Lpar6, Csnk1g1, Dcaf10, Ppfia3, Mindy1, Nrsn1, Aktip, Ddr1, Gpr135, Lnpk, Washc4, Clasp1, Zc3h7a, B4gat1, Dnajc28,
Gal3st1, Wnk2, Ncald, Acadsb, Cbarp, Kcnc3, Tspyl2, Pate4, Nrxn2, Bmp4, Hdgfl3, Cdc37l1, Tdrd3, Lrrc3, Nfix, Gpr61, Cldn11, Dzip1l, Zdhhc3, Sgsm3, Olig1, Stxbp1, Syncrip, Ndufv1, Igsf9b,
Milr1, Kcnh3, Ap3s2, Nab2, Comt, Tat, Kbtbd7, Dnaaf4, Kif1b, Hcar1, Ptchd1, Meis3, Fndc9, Zdhhc23, Cfap69, Folh1, Trip13, Wscd2, Shisa9, Fyco1, Atp9a, Ap2a1, Pax5, Ctdsp1, Adgrb2,
Igf2bp1, Mysm1, Topors, Il1rl2, Tbc1d30, Zfp42, Arl6ip1, Afg1l, Mettl5, Cnnm2, Cdc37, Ilk, Miga1, Gpr173, Mep1b, Ptms, Dnah2, Kctd9, Cldn12, Kcnb2, Cracd, Igsf11, Rrs1, Rtp4, Nol4,
Abi2, Sox14, Zbtb4, Nwd2, Gabra2, Rap2b, Phf14, Myo3a, Ubl7, Pepd, Tchh, Gria1, Ewsr1, Ap1g1, Mylip, Cacna1b, Gnb1l, Ptpru, Setd3, Pcsk5, Cxxc4, Hpca, Dusp15, Frmd5, Prpf6,
Lgi4, Upf3b, Sipa1l1, Pxdn, Clk2, Kcnf1, Macrod2, C2cd3, Slc2a13, Fgf9, Colec12, Stk35, Dpyd, Tmem60, Mast3, Pjvk, Erap1, Arvcf, Gpx6, Grm7, Ghrhr, Pcgf1, Pcdh9, Ttll10, Ube2n,
Ankrd13a, Hspb9, Lipe, Eif4g2, Krt80, Slc44a1, Efr3b, Lrit3, Lsm1, Ppp1r26, Sgip1, Cxcl2, Pde1a, Wdr41

Gene list: Hyperactivity (MP:0001399)
